Organism: Xenopus tropicalis
Source: Gene Ontology annotations
Aspect: molecular function
Evidence codes: IBA biological aspect of ancestor; IEA electronic annotation

Genes annotated directly (1):
- fig4 (FIG4 phosphoinositide 5-phosphatase): enables, IEA; IBA

GO term: phosphatidylinositol-3,5-bisphosphate 5-phosphatase activity
Catalysis of the reaction: a 1,2-diacyl-sn-glycero-3-phospho-(1D-myo-inositol-3,5-bisphosphate) + H2O = a 1,2-diacyl-sn-glycero-3-phospho-(1D-myo-inositol-3-phosphate) + phosphate.
Identifier: GO:0043813
Synonyms: phosphatidylinositol 3,5-bisphosphate 5-phosphatase activity
Parent terms: is a phosphatidylinositol phosphate 5-phosphatase activity; is a phosphatidylinositol-3,5-bisphosphate phosphatase activity
